Fat1
Mus musculus, miEAA, miRTarBase mature

microRNAs (3):
mmu-miR-24-3p mmu-miR-340-5p mmu-miR-758-3p
